COX deficiency, infantile mitochondrial myopathy
Mus musculus, Alliance of Genome Resources disease annotations

A cytochrome-c oxidase deficiency disease characterized by myotonia, abnormalities of the heart and kidneys, and lactic acidosis.

Identifier: DOID:0050713
Synonyms: fatal infantile cardioencephalomyopathy due to cytochrome c oxidase deficiency; fatal infantile COX deficiency; fatal infantile cytochrome C oxidase deficiency; fatal infantile encephalocardiomyopathy
Parent terms: is a hypertrophic cardiomyopathy; is a cytochrome-c oxidase deficiency disease; is a mitochondrial encephalomyopathy
Child terms with annotated genes: mitochondrial complex IV deficiency nuclear type 2 (1); mitochondrial complex IV deficiency nuclear type 6 (1); mitochondrial complex IV deficiency nuclear type 9 (1); mitochondrial complex IV deficiency nuclear type 13 (1)
Evidence codes: IEA electronic annotation

Associated genes (1):
- Coa6 (cytochrome c oxidase assembly factor 6): implicated via orthology, IEA based on COA6 (Sce)

Further genes annotated to more specific terms (3):
Coa5 Cox15 Sco2
